Organism: Aspergillus nidulans FGSC A4
Source: Gene Ontology annotations
Aspect: molecular function
Evidence codes: IBA biological aspect of ancestor; IEA electronic annotation

Genes annotated directly (3):
- ANIA_04331 (DNA repair protein RAD10): enables, IBA; IEA
- rad14 (DNA repair protein RAD14): enables, IBA; IEA
- ANIA_09436 (TFIIH/NER complex ATP-dependent 5'-3' DNA helicase subunit RAD3): enables, IBA; IEA

Genes annotated directly: enables, IBA (9):
- ANIA_08713 (ssDNA endodeoxyribonuclease RAD1)
- ANIA_03372 (protein scaA)
- ANIA_00437 (putative DNA repair protein)
- ANIA_10962 (DNA cross-link repair protein PSO2)
- ANIA_10415 (DNA repair protein SMC6)
- ANIA_07423 (replication factor A subunit protein RFA1)
- ANIA_06827 (putative ssDNA binding protein Ssb3)
- ANIA_05112 (uncharacterized protein)
- ANIA_03062 (protein pcpA)

Genes annotated directly: enables, IEA (14):
alkA, ANIA_01282, ANIA_02304, ANIA_03373, ANIA_03629, ANIA_03890, ANIA_03909, ANIA_04678, ANIA_05620, ANIA_06186, ANIA_06298, ANIA_06682, ku70, ku80

Further genes annotated to more specific terms (2):
- ANIA_02139 (DNA 5'-adenosine monophosphate hydrolase)
- ANIA_04161 (SOS response-associated peptidase)

GO term: damaged DNA binding
Binding to damaged DNA.
Identifier: GO:0003684
Parent terms: is a DNA binding
Child terms with annotated genes: alkylated DNA binding (1); DNA-(abasic site) binding (1); single-strand break-containing DNA binding (1)
